MP:0002048 increased lung adenoma incidence
Mus musculus, Enrichr library MGI Mammalian Phenotype 2017

Set type: genes associated with a phenotype

Genes (23):
F3, Tbrg1, Cbx7, Cdkn2c, Lzts1, Gprc5a, Braf, Nkx2-9, Becn1, Scrib, Ssbp2, Xpa, Trp73, Trp53, TP63, Btg3, Kras, Smad9, Ppp2r1a, Slc33a1, Rassf1, Fen1, Tnk1
